Organism: Mus musculus
Source: MSigDB 2026.2.Mm, Mammalian Phenotype Ontology

Members (41):
- Sik3 (SIK family kinase 3)
- Serac1 (serine active site containing 1)
- Mttp (microsomal triglyceride transfer protein)
- Cyp2c70 (cytochrome P450, family 2, subfamily c, polypeptide 70)
- Fhip2b (FHF complex subunit HOOK interacting protein 2B)
- Ces1g (carboxylesterase 1G)
- Nr1h4 (nuclear receptor subfamily 1, group H, member 4)
- Lexis1 (lipid responsive LXR-induced inhibitor of cholesterol synthesis 1)
- Epm2a (epilepsy, progressive myoclonic epilepsy, type 2 gene alpha)
- Acot12 (acyl-CoA thioesterase 12)
- Lipa (lipase A, lysosomal acid type)
- Npc2 (NPC intracellular cholesterol transporter 2)
- 2010003K11Rik (RIKEN cDNA 2010003K11 gene)
- C1qtnf12 (C1q and tumor necrosis factor related 12)
- Ralgapa1 (Ral GTPase activating protein, alpha subunit 1)
- Atp10a (ATPase, class V, type 10A)
- Hmgcr (3-hydroxy-3-methylglutaryl-Coenzyme A reductase)
- Pex1 (peroxisomal biogenesis factor 1)
- Pon3 (paraoxonase 3)
- Sar1b (secretion associated Ras related GTPase 1B)
- Npc1 (NPC intracellular cholesterol transporter 1)
- Dbi (diazepam binding inhibitor)
- Rgn (regucalcin)
- Wdfy2 (WD repeat and FYVE domain containing 2)
- Srebf1 (sterol regulatory element binding transcription factor 1)
- Sirt3 (sirtuin 3)
- Osmr (oncostatin M receptor)
- Lep (leptin)
- Nr1h3 (nuclear receptor subfamily 1, group H, member 3)
- Mir122 (microRNA 122)
- Ces2a (carboxylesterase 2A)
- Lrp6 (low density lipoprotein receptor-related protein 6)
- Ldlr (low density lipoprotein receptor)
- Acsm3 (acyl-CoA synthetase medium-chain family member 3)
- Apof (apolipoprotein F)
- Gramd1c (GRAM domain containing 1C)
- Stard3 (StAR related lipid transfer domain containing 3)
- Slc25a47 (solute carrier family 25, member 47)
- Abcg1 (ATP binding cassette subfamily G member 1)
- Nwd1 (NACHT and WD repeat domain containing 1)
- Gpat3 (glycerol-3-phosphate acyltransferase 3)

Gene list: MP_INCREASED_LIVER_CHOLESTEROL_LEVEL
greater than normal amount in the liver of the principal sterol of vertebrates and the precursor of many steroids, including bile acids and steroid hormones; it is a component of the plasma membrane lipid bilayer and of plasma lipoproteins and can be found in all animal tissues
Exact source: MP:0010027
